TE4
Homo sapiens, Harmonizome dataset CCLE Cell Line Gene Mutation Profiles

A immortal human esophagus-derived cell line cell that has the characteristics: Human cell line derived from esophageal cancer. Highly differentiated squamous cell carcinoma.TKG0255(Deposited from Tohoku Univ.). (Cell Line Ontology, CLO_0051377)

Set type: cell line
Association: gene-cell line associations by mutation of gene in cell line
Measurement: gene mutation by hybrid capture sequencing

Genes (171):
AAK1, ACVR2B, ADAM28, ADAM29, ADGRG4, AFDN, AGAP2, AIFM3, ALPK1, ALPK2, ALS2, AMHR2, ARHGEF12, ASPH, ATP8B1, BCL9, BMP4, BRCA2, BRD3, BRSK2, BTG1, CACNB2, CAMK4, CDC42BPG, CDH1,
CDH2, CDK11B, CDK13, CDK18, CHD8, CHEK1, CHRNA5, CLTCL1, COL14A1, COL3A1, CSF1R, CSMD3, CSNK2A2, CYSLTR2, DDR2, DGKB, DNAH8, DST, EEF1D, EGF, EHBP1, EIF3A, EPHA6, EPO, ERC1,
ERCC6, ERN2, ETV1, FANCI, FBN1, FLI1, FN1, FRAT1, FSCB, GAB1, GAS7, GRIA3, GSDME, GUCY2C, HERC2, HIF1A, HMMR, HNRNPH1, HOXC13, ILK, ITIH6, ITPR2, KALRN, KAT6A, KAT6B,
KLK7, KMT2C, LATS1, LATS2, LIFR, LMNA, LRP1, LRP1B, LZTR1, MAGEB16, MAML3, MAP2K3, MAP2K6, MAP3K1, MAP3K14, MAP4K3, MAP4K5, MAPK7, MAPK9, MERTK, MGA, MTUS2, MYLK, MYLK3, MYO3B,
NAV3, NCAM1, NEK3, NFIA, NFKBIA, NOTCH4, NOVA1, NPM1, NR1H2, NTRK3, NUP133, NUP214, OBSCN, PAK5, PAX3, PDE4DIP, PDGFRA, PGGT1B, PIK3C3, PKHD1, PNCK, PPP3CA, PRKDC, PSMA4, PTCH1,
PTEN, PTPRD, RAG1, RAPGEF2, RBPJ, RECQL4, RIMS2, RIOK1, ROBO1, ROBO2, ROCK1, RUNX1T1, RUNX2, SCARA5, SLCO4A1, SPP1, STAT1, STIL, STK10, STK11, STK31, SULF1, TBX18, TBX22, TEC,
TESK2, TGFB2, TGFBR1, TGFBR2, TLK1, TNNI3K, TOP2B, TP53, TP63, TRPS1, TTN, UBE2O, UBR5, UNC79, VCPIP1, VEGFC, WNK3, XPO5, ZAP70, ZNF331, ZNF521
